Set: slow
Species: Homo sapiens
Database: Harmonizome dataset GeneRIF Biological Term Annotations
Set type: biological term
Association: gene-biological term associations from literature-supported statements describing functions of genes
Measurement: association by literature curation

Genes (244):
ABCA1 ABCB5 ACE ACP1 ADH1B ADH1C AIPL1 AKR1C2 ALOX15 ANK1 ANKRD2 ANO1 ANTXR2 APOA1 APOB APOBEC3G APOE APP AQP4 ATAT1 ATP2A1 ATP2A2 ATR ATXN2 B2M
BAX BCL2 BCL3 BDKRB1 BDKRB2 BDNF BMP2 C3 CACNA1A CACNA1E CAST CCK CCND1 CCNE1 CD34 CD36 CD40LG CDC25C CDC42 CDH1 CENPE CHEK1 CHI3L1 CHRNA7 CHRND
CHRNE CKM CLCN1 CLCN2 CLSPN COL1A1 COLQ CRP CST3 CTNNB1 CXCL10 CYP1A2 CYP1B1 CYP2A6 CYP2B6 CYP2C19 CYP2E1 DCK DRD2 EDN1 EGFR EIF2B2 EPHX1 ERG F2
F2RL3 F7 FAAH FABP1 FABP6 FKBP1A FLNA FLT3 FLT3LG FOLR1 FRA16D FRA1H FRA2G GADD45A GCG GJA1 GJD3 GLS GPR17 GRIK2 GRK2 GRK5 GSTM1 GTF2IRD1 HAVCR2
HBA1 HBB HCN2 HCN4 HCRTR1 HCRTR2 HDAC6 HLA-B HMOX1 HSD3B1 HSPA9 HTT ICAM1 IDH1 IGF1 IGFBP2 IKBKG IL16 IL2RA IL4R IL6 ITGA6 ITGB4 ITPR3 KCNA5
KCNE1 KCNH2 KCNIP2 KCNQ1 KCNQ2 KIF11 KIR2DL5A KIR3DL1 KIT KITLG KRAS LAMA5 LCN2 LGALS3 LIMA1 LMOD1 MAPK14 MAPT MASP1 MASP2 MBP METAP1 MPG MTHFR MTM1
MTR MUC6 MYBPC1 MYBPC3 MYC MYH4 MYH7B NAT1 NAT2 NEFH NEFL NFE2L2 NOS3 NOTCH3 NQO1 NRG1 OPA1 OSTM1 PAK1 PDPN PKM PLK3 PLOD1 PMP22 POLB
POLK POLR2A POU2F3 PRL PRNP PSEN1 PTBP1 PTGS1 PTGS2 PVALB PYY RAB11A RAP1A RARA RHO RIF1 RUNX1 RYR1 SARAF SCN1B SCN4A SCN4B SCN5A SCN9A SELL
SELP SELPLG SERPINE1 SIGLEC6 SLC2A8 SLC4A1 SLC5A5 SLC8A1 SNCA SOD1 SOD2 SPTA1 SPTAN1 SPTBN1 ST8SIA1 STAMBPL1 SULT1A1 SYNCRIP SYT14 TACR1 TARDBP TBP TBX21 TGM2 THPO
TIMP4 TLR4 TLR5 TNF TNNI1 TNNI3 TNNT1 TNNT2 TP53 TPM3 TRPM7 TXNIP UGDH UMOD USP16 UTS2 VAMP7 VDR VIM
